Organism: Homo sapiens
Source: Enrichr library lncHUB lncRNA Co-Expression
Set type: genes whose expression correlates most with the named gene across public RNA-seq samples
Resource: https://amp.pharm.mssm.edu/lnchub/

Genes (100):
ACBD6, ACYP1, ADAT2, ANKRD16, ANKRD36B, ARL17A, ARL17B, ASB16, ATAD5, ATXN2L, C20orf144, CENPL, CHTOP, CKS1B, CLHC1, CLK2, CRTC2, DAP3, DENND4B, DUSP12, DUSP28, EBLN2, ENTREP3, EXOSC2, FAM186B,
FAM229A, FANCA, FLAD1, GABPB1, GATAD2B, GON4L, KHDC4, L3MBTL1, LRRC37A, LRRC37B, LYSMD1, METTL22, MPHOSPH9, MRPS14, MSH5, MSH5-SAPCD1, MTX1, NAA80, NCBP2AS2, NPIPB6, NPIPB8, NPIPB9, NUTM2G, OGT, PGBD4,
PMS1, POLG2, PPOX, PPP1R3E, PRCC, RBM14, RBM15, RCCD1, RSKR, SEC31B, SETDB1, SLC71A3P, SMIM8, SPDYE1, SPDYE2, SPDYE2B, SPDYE3, SPDYE5, SPDYE6, SPDYE8, SPDYE9, SUGP2, TADA1, TARBP1, TAS2R14,
TEFM, TEX10, TEX22, THUMPD2, TIGD1, TIMM23B, TSSK3, TSSK4, TTC32, TYW5, UBQLN4, USP21, WDR88, YY1AP1, ZBTB26, ZC3H8, ZGRF1, ZNF169, ZNF207, ZNF276, ZNF519, ZNF687, ZNF785, ZNF789, ZNF852

Set: ASH1L-AS1
